# G-quadruplex DNA binding

Organism: Caenorhabditis elegans
Source: Gene Ontology annotations
Aspect: molecular function
Evidence codes: IBA biological aspect of ancestor

Binding to G-quadruplex DNA structures, in which groups of four guanines adopt a flat, cyclic Hoogsteen hydrogen-bonding arrangement known as a guanine tetrad. The stacking of guanine tetrads results in G-quadruplex DNA structures. G-quadruplex DNA can form under physiological conditions from some G-rich sequences, such as those found in telomeres, immunoglobulin switch regions, gene promoters, fragile X repeats, and the dimerization domain in the human immunodeficiency virus (HIV) genome.

Genes annotated directly (1):
- rad-50 (DNA repair protein rad-50;Zinc-hook domain-containing protein): enables, IBA

Identifier: GO:0051880
Synonyms: G quadruplex DNA binding; G quartet DNA binding; G-DNA binding; G-quartet DNA binding; quadruplex DNA binding; tetraplex DNA binding
Parent terms: is a DNA binding
